PFOCR Pathways 2023
Organism: Homo sapiens
Source: Enrichr
Each entry lists genes read from a pathway figure of a published paper.

FGF8, IDS, ASCL2, SMAD7, GATA2, NODAL (PMC2888385 F6)
SMAD3, SMAD2, SMAD5, STAT3, SMAD1, LIF, NANOG, FGF2 (PMC2888472 F2)
CASP9, DIABLO, FAS, BCL2, FADD, BID (PMC2888475 F1)
CDC45, CDK2, BAX, ATM, CDC25A, ATR, MDM2 (PMC2889025 F1)
E2F1, MYC, ATM, ATR, MDM2 (PMC2889025 F2)
ATM, PTEN, PDK1, ATR, MDM2, PDK2 (PMC2889025 F4)
GSK3B, MARCKS, GAP43, BAD, BDNF, BAG1 (PMC2889681 F1)
MYD88, IRF3, TLR9, IRF7, TLR7, TLR3 (PMC2890409 F1)
MYD88, IL6, TRAF6, LBP, TNF, TLR4 (PMC2891338 F1)
SMAD3, SMAD2, IRS1, IGF1, TSC2, MSTN, TSC1, MTOR (PMC4761518 F1)
MYD88, SRC, EGF, BDNF, MTOR (PMC6476855 F1)
IL17A, IL22, IL4, IL21, CD4, STAT3, IL22B (PMC2892252 F1)
XIAP, FAS, TRADD, BCL2, BAX, FADD, BID (PMC2893101 F3)
POMC, IRS2, STAT3, PDE3B, JAK2 (PMC2893383 F2)
CD40, CD70, CD28, CTLA4, CD27, ICOS (PMC2893543 F4)
CR1, LAMP2, CD14, CD36, GAS6 (PMC2894449 F1)
IRF5, TRAF6, TNFAIP3, TNIP1, IRF7, TLR7, PDC (PMC2896914 F2)
TLR2, MYD88, TLR9, TLR8, TLR7, TLR4, TLR3 (PMC2897911 F1)
KISS1, STAT3, WNT5A, ROR2, CD44 (PMC2897923 F3)
SP2, ATM, MET, HRAS, KRAS (PMC2898064 F3)
SRC, GSK3B, MMP2, CCR7, EGFR (PMC2898136 F3)
CCL12, CXCR4, LTB, CCL2, FGF2, EGFR, CDC42 (PMC2898136 F6)
AGO2, AGO3, DROSHA, MAEL, AGO1 (PMC2592633 F1)
FOXC2, FOXC1, SOX18, HEY2, HEY1, PROX1, SOX7, EPHB4 (PMC2899674 F1)
FES, TRA, SP3, BAD, TRADD, MYC, LTA, MCL1 (PMC5622284 F4)
EGF, PTEN, BRAF, GRB2, MTOR, MDM2 (PMC3254042 F7)
RHEB, PTEN, TSC2, TSC1, PDK1 (PMC2901811 F4)
GEMIN2, PRMT5, GEMIN4, GEMIN5, GEMIN6, GEMIN7, GEMIN8, PHAX (PMC2901871 F7)
ENDOG, CAD, BAD, FAS, BAX, BID (PMC2790539 F1)
IRF9, PIM1, STAM, GFAP, MTOR, MCL1 (PMC7269991 F1)
SON, SKI, EGF, HGF, MET, EPHA2, MTOR, EGFR (PMC2902748 F1)
IL21, IRF4, STAT3, IL21R, FOXP3, FOXO1 (PMC4030106 F1)
POC5, ENO1B, GPD2, GAD1, PGK1, ENO1, ENO2, PGM1 (PMC2903563 F7)
LYN, RET, SRC, GDNF, FYN, GFRA1 (PMC2904914 F1)
RET, CREB1, ATF1, GDNF, CDK2, GRB2, GFRA1, ATF1-PS (PMC2904914 F2)
SMAD5, SMAD4, TMPRSS6, SMAD1, TFR2, HFE, BMP6 (PMC2905036 F2)
SMAD5, IL6, SMAD4, STAT3, SMAD1, BMP6 (PMC2905036 F3)
REN1, JUN, PTCH1, PTEN, REN, GLI1, MDM2, NUMB (PMC2905064 F2)
NPR1, ABI1, ABI2, GAPDH-PS15, PDK1, GAPDH (PMC2905205 F1)
RET, GDNF, PI3, FYN, GFRA1 (PMC2905406 F10)
